Compound: PD233993
Species: Homo sapiens
Database: Probes & Drugs

Targets (6):
- ALDH1A1 (aldehyde dehydrogenase 1 family member A1): biochemical pActivity 4.4
- MAPK1 (mitogen-activated protein kinase 1): biochemical pActivity 4.4
- GAA (alpha glucosidase): biochemical pActivity 6.25
- MAPT (microtubule associated protein tau): biochemical pActivity 4.5
- IMPA1 (inositol monophosphatase 1): biochemical pActivity 5.2
- FTL (ferritin light chain): biochemical pActivity 4.5
